RVE1 (AT5G17300) (part 1 of 6)
Arabidopsis thaliana, AGRIS AtRegNet

DAP-seq targets, PMID 27203113 (15341):
FAB1A, AT2G32110, FRO4, ckl8, AT1G67850, AT5G27606, AT2G34360, ML5, AT1G43997, AT4G32110, YUC5, UMAMIT30, UBC36, CER2, AT1G28800, AT1G70080, AT5G38820, CEJ1, AT1G23520, AT3G28220, SDG4, AT5G41940, FYPP1, WLIM1, MIR405d,
AT1G31990, AT4G09070, AT5G57670, AT2G24730, ISU1, AT2G04360, AT3G46170, RBX1, RUXF, IRX15, ETC1, AT1G72550, AT4G08038, CPUORF47, AT1G62870, RDR6, AT1G07450, ICR1, AT2G07150, CLA1, AT3G51090, Y14, GLR2.1, AT1G55604, AT4G03811,
AT4G26020, PRX52, AT2G05510, SEC1B, MIR168a, AT2G01440, AT3G21980, RS31a, AT5G41510, SAG21, CYP706A7, AT4G39404, AT4G14819, AT3G45851, TINY2, AT3G44780, ACP4, MAPKKK13, AT3G14060, NTT1, PPI2, AT1G50050, AT3G45090, 4CL8, CSI1,
AT3G02100, AT5G45220, ABCG11, AT2G11880, FZF, LOG1, ZAT11, AT4G36960, AT1G15290, GEK1, AT1G65150, AT1G52610, AT4G37130, AT5G41675, bZIP58, AT2G40860, CPK18, AT1G51230, CSLG1, AT3G02250, AT2G46735, ATMPK8, AT2G43600, AT3G47530, AT3G15330,
AT2G17140, AT3G30743, AT1G63820, AT2G26970, AT2G07640, AT3G50150, IBH1, AT3G63240, AT3G10585, AT4G08028, CYP705A25, AT1G59630, AT5G34852, AT4G02320, LCR63, GALT1, AT5G53360, AT3G54680, AT3G07900, AT3G02065, SCPL13, ABCF5, AT2G13115, SRS7, AT4G38860,
AT4G02120, AT5G39490, AT3G19323, AT3G43652, AT4G31290, AT1G29830, EARLI1, BET9, AT1G64355, AT5G55100, AT1G30710, AT3G03610, SHA1, RLP5, AT5G37330, BLH1, AT3G52360, AT5G49138, AT4G08530, ROPGEF11, AT1G75060, NAC1, ACS9, AT1G34480, AT5G52840,
AT5G50120, AT5G57060, AT4G29680, AHL19, ABCA10, AT1G15560, AT4G15755, GAD3, HCF164, AT2G19803, AT3G02620, AT1G44020, AT5G42640, AT1G68630, PTR2, AT2G45850, TBL39, AT4G01960, CRK41, AT5G09580, AT2G31050, PTL, AT5G03220, AT2G27830, AT5G64220,
AT3G24120, MIR844, CCoAOMT1, AT3G04010, CP33, AT5G61620, AT4G28080, LCR50, MEA, AT2G30650, AT1G52210, AT2G13190, AT4G30410, AT2G41890, AT2G46495, AT4G09830, AT1G69020, AT3G28710, AT3G17500, AT2G12405, RALFL10, AT4G21910, GASA1, RR5, AT3G30456,
AT3G29175, AT1G76870, WIN2, ABCC2, AT2G38950, AT4G09760, ATSIK, AT3G28550, AT4G04495, AT1G70020, AT3G24230, AT3G05550, PIP5K9, LON2, AT3G10180, AT4G40020, AT5G01440, AT4G34750, AT4G22485, AT3G25233, PAP14, AT2G03570, AT2G13860, IVD, AT1G72140,
AT1G09245, AT1G72290, AT1G53620, EB1C, AT2G35880, AT5G28894, AT5G14370, AT2G44290, AOP1, AT5G37270, ZIP9, AT1G29310, VND1, MYB55, AT1G68820, LCR59, CYP94B1, AT5G20120, AT2G34950, AT4G33830, AT2G01870, CXE17, AT2G13335, NAC062, AT3G63400,
SEP3, AT3G19440, AT3G46470, AT4G15060, AT1G69070, AT2G44030, AT1G28250, AT2G35070, FPF1, AGP24, AT3G43425, AT3G28880, AT5G21535, AT3G53550, AT3G57770, RALFL24, 5PTASE11, AT1G21400, AT1G78915, AT2G13990, SPO11-2, DPA4, AT3G02560, AT3G24200, CRF1,
AT1G16320, AT2G07170, AT4G02630, AILP1, MSI1, AT5G08690, AT5G14080, MYB14, AT3G30730, AT1G31319, AT5G52890, AT5G11840, LPP4, AT5G66720, AT1G69360, AT5G64110, AT4G27435, AT4G14520, AT1G33709, AT1G76280, AT5G16680, FCA, AT2G25740, TUB4, AT5G23840,
NDA2, RCN1, DGK5, AT5G59950, AT3G05170, AT4G08570, AT2G17695, AT5G41835, AAP3, AT5G06990, AUG5, AT1G75300, BGLU27, AT5G66370, STS, AT4G19390, KELP, AT1G04380, AT5G59770, AT1G76480, ATK2, AT1G58400, AT2G33620, AT3G42622, AT1G60110,
KUP11, AT5G10455, ECT8, AT5G25425, DOR, AT4G03376, FBP, AT3G45540, AT1G23037, CIPK26, MPK20, AT3G21950, AT4G23930, AT2G32710, RABG3d, AT1G12120, NF-YB4, AT3G30744, AT3G58630, RIP4, GSH1, AT2G21195, PGL34, AT3G28980, AT1G36105,
HVT1, AT3G05936, KOR2, LTI30, AT3G24150, NERD, AT2G10840, AtCDC48B, AT1G77150, XPO1B, AT1G05660, OZS1, AT3G60318, AT1G09190, AT1G12080, PGM3, CSLG2, AT4G32370, AT3G29639, AT3G31909, AT4G32272, AT5G50840, RS2Z33, TBL25, AT5G22160,
BGLU41, AGL91, AT3G26530, AT1G68140, SCRL17, AT3G15940, SUVR4, LHT2, AT1G77200, AT4G04190, AT5G44080, AT5G31804, MPL1, AT5G62627, AT2G04470, UGT71B6, HAP2, IDL4, ARK3, AT5G64395, AT2G13623, AT3G32029, AT1G77880, WR3, AT1G42100,
AT1G70220, ARF1, AT3G44820, AT3G20370, AT5G20770, Tic20-I, AT2G22890, ANT, AT2G37290, MEE69, AT3G22968, NRT1.5, CYP710A3, AT3G21570, AT2G23834, AT1G52810, ATPI4K ALPHA, AT4G17020, AT1G75920, SPS2F, AT5G58520, AT4G04340, AT3G28440, AT4G09780, AT3G43420,
AT1G11320, AT2G30695, LST8-2, CYP79B2, AT1G51055, TRP1, MLO14, AT1G42430, TBP1, CIPK9, AT5G61140, AT5G29708, AT2G39280, AT1G76955, AT2G33550, AT3G03790, AT1G53100, AT2G39855, AT3G27120, AT4G07943, TRM26, TMKL1, AT2G15850, CYCA3;4, CLE4,
AT4G02325, AT1G54450, AT1G24300, AT5G05720, AT1G29480, AT3G11505, AT2G17990, AT3G51870, AT5G43403, CPK4, AT2G27700, AT3G42970, AT5G60720, GT13, RGA1, TBL42, AT1G80780, AT2G30985, AT4G14980, AT3G25200, MGP, AT2G38920, AT4G17612, PMP, FAH1,
MYC2, AT1G21920, AT4G04100, AT3G33163, GPK1, AT4G09420, HDA15, QQT2, CYP71B28, AT4G35150, AT4G19480, AT3G29120, AT3G13580, RLK, NHL3, SR45, AT1G53460, SDG11, AT3G42710, GLU1, AT3G58240, SCPL12, 2-Cys Prx B, ASML2, APD1,
AT1G51610, MYB79, AT4G28890, AT3G21320, CAO, AT4G20115, AT5G33175, AT5G09880, AT1G42698, AT3G61690, AT1G43845, SNL2, AT1G23330, AT5G52540, AT4G04760, ATG3, GLTP3, PIRL4, AT5G04170, AT4G26130, PUX3, AT1G06980, AT3G50170, AT1G28447, AT5G54000,
AT1G47765, AT1G31500, AT1G03220, AT2G47350, P4H5, AT5G30207, EDA18, AT1G26450, FRUCT5, AT4G30830, RPE, LOG8, AT3G02510, AT5G44400, AT2G07030, PMDH1, ATATH8, GLYI8, AT3G28923, XIJ, AT2G38380, AT1G02330, AT2G03913, AT5G54760, U4.2,
AT4G15710, AT5G02710, AT2G07480, AT2G24513, HSFA2, ATL2, XTH20, AT2G34357, AT1G61575, AT3G29110, AT1G69890, AT3G11930, AT4G27560, AT3G02460, AT3G53320, SLK3, AT5G06580, AT5G57150, AT4G31210, AT1G09220, AT1G43575, AT3G18282, AT1G36990, AT5G28520, CRK2,
AT3G15670, AT4G34910, AT4G25235, RLP15, AT2G11210, AT1G34750, AT2G01220, CYP712A1, LCD1, AT3G49115, PFL, AT4G38480, AHL1, AT2G21640, AT1G22930, EDA5, AT1G69250, AT2G29280, AT4G17505, AT2G04700, AT1G51910, BGLU17, AT2G32760, AT4G33060, AT5G27690,
AT3G05410, FLA8, RLP37, AT4G07320, AT3G62860, AGL83, ADC2, AT1G74453, AT2G03110, LARP6a, AT4G32870, AT3G18940, AT4G22520, AFR, AT5G39850, ARFB1A, AT5G13310, AT3G21130, AT4G00356, AT1G68470, CYP86A8, AT2G26130, PFD1, AT1G21320, AT2G05410,
PDX1.1, MGH3, SWEET14, AT1G48010, AT1G29090, AT1G19990, PAB2, AT4G29370, AT1G79570, AT3G20610, AT1G65750, AT5G49870, AT2G39260, AT3G17540, AT2G41360, EB1a, RIC4, AT2G30760, AT4G10330, AT3G27329, AT3G26880, AT5G59660, AT3G03570, AT3G56720, PDIL5-1,
PEX10, AT4G30030, AT5G64430, WUS, AT1G51355, NVL, MAPKKK7, AT5G26015, AT2G27180, AT5G51490, CYP71B5, AT4G23580, AT3G46710, AT1G76110, AT3G12970, AT1G38140, AT2G21725, PPH, AT3G01310, AT5G64600, AT4G02910, AT1G64142, COP1, AT2G13580, RDH2,
LSU1, AT1G49475, AT2G07155, AT1G47400, GRP7, AT5G35918, AT5G33415, AT5G46020, AT5G51410, ALDH11A3, TTG1, CRR7, CRT1, PSAD-1, AT2G36916, ATCSLA15, AT1G52942, AT4G16680, AXR1, AT1G34220, AT2G15950, AT4G07915, NAC052, AT4G10520, AT1G54905,
AT4G22030, AT1G78280, AT5G40310, DDF1, AT4G10613, AGL42, AT5G25240, AT3G23950, AT1G05060, AT1G19530, AT2G47410, HCS2, GEX1, AT1G13190, AT3G19950, GRIK1, DPB2, BBX19, AT5G43822, BHLH101, MIR447a, AT5G65480, AT4G13266, AT5G07970, AT1G65985,
AT1G03920, GA2OX7, MIR161, AT1G80970, CDS1, AT1G24530, AT1G34160, CIPK5, OPT9, AT3G46950, AT4G16260, AT3G01250, AT4G11030, ARF19, AT3G59620, CSLA11, ASHH1, AT2G21220, AT2G11570, RHA1A, AT5G35341, AT5G60190, AT2G34040, AT3G14205, AT5G55770,
AT2G42920, DAW1, TRM34, AT1G03290, AT1G62860, SMO2-1, FIB, ADT4, AT1G55530, AT1G45332, AT1G47655, AT1G28640, AT1G64295, AT3G27321, FAD5, AT1G54950, SBE2.1, AT2G15010, WEE1, AT5G11027, AT4G10320, BXL2, TCP1, AT3G32925, AT3G54200,
RTFL20, NF-YA10, AT5G07685, AT5G33285, CHX26, PDF2.5, WRKY28, AT1G29195, DD18, AT2G12407, HVA22C, FAR5, ATNTH1, AT5G01380, AT4G34920, AT5G34780, SBT1.3, AT2G03420, AT3G01322, AT5G51790, AT4G08094, OFP8, AT5G50175, AT5G42320, AGL98,
UAH, AT4G11670, EXPA25, AT2G22425, BIGYIN, AT5G28560, AT2G25070, MYB13, VIN3, AT5G54350, AT5G45276, CYCH;1, CAX7, AT3G59780, AT1G08900, AT4G04614, AT1G77855, AT5G57391, SHM1, AT1G37095, AT5G53588, AT5G53480, SK 11, IRX15-L, AT4G11570,
AT5G52750, AT1G33055, SMC6A, MES10, PUB22, AT5G44580, AT2G37230, AT2G10800, GH9B14, AT2G25650, RAD51C, MSH7, AT1G79150, AT4G05053, PTR6, DHS, ATX1, AT3G26855, SSN2, EMB1789, ATG13, ELP6, AT3G42806, POK1, SULTR4;1,
AT4G12405, GALK, AT3G31425, ATAUX2-11, AT2G43445, UGD3, AT2G03640, MYB37, NTL8, AT5G31412, MIR172e, AT1G50870, MYB21, AT2G39795, CYP81D11, AT2G17830, LRR XI-23, UPS2, AT2G04046, AT3G66654, AAE16, AT3G23740, AT5G62340, AT5G35207, OBP3,
AT1G49220, AT1G64100, AT1G22850, AT3G20270, AT3G28950, AT4G20250, AT5G55856, AT1G09980, LGT5, ULP1B, AT1G31850, IAA19, AT1G72852, EIR1, AT4G26820, LECRKA4.1, AT1G69170, AT3G42890, HOS15, AT5G01660, TCP-1, AT4G37860, PAP24, AT1G12330, AT5G37795,
ASL15, AT1G76580, RSH2, AT3G45120, AT2G48020, AT3G11830, AT1G62480, AT5G05190, AT3G42100, THAS1, AT1G70990, AT1G27290, AT5G42500, AT5G22315, EXP3, VPS35C, NRT2.7, AT4G18810, ACR10, ABCE1, AT3G58660, AT1G79740, AT4G03570, AT5G60700, AT5G08139,
PHT1;4, AT4G32375, GSH2, AT1G58007, AT3G05050, TUB9, AT3G62336, LDL2, ISA3, AT5G46730, TBL31, AT2G42980, AT1G49940, AT1G63600, AT3G30836, AT1G14890, AT1G49360, AT4G28160, ADF1, AT3G44935, AT2G43270, LysoPL2, AT1G04700, PLA2-BETA, MCM6,
AT4G39300, AT2G33890, ABCB27, PMT6, AT1G04570, GCL1, AT4G05500, AT3G44870, AT5G59130, HIT3, AT1G23880, AT5G22670, AT5G59940, HB-1, AT2G04260, AT5G59480, VGD1, AT1G26916, AT5G02000, AT4G12760, ABCG32, AT1G51035, AT2G40700, AT1G58122, AT4G32924,
AT5G46060, AT2G30300, AT5G04440, HINT3, PAP3, AT3G43240, AT1G61105, AT3G43575, AT5G18600, AT1G75810, AT4G24610, AT2G04790, AT4G28550, EXPA21, AT1G72960, AT4G04960, AT2G36325, AT5G57370, AT5G59830, AT1G73560, AT4G35430, AT3G50490, BGLU8, AT3G45270, AT5G08480,
AT3G43350, AT4G08090, AT4G19200, AT4G30690, HA11, AT3G03240, UKL3, AT4G34588, NUDT17, AT2G19410, HIT1, HIRA, AT1G47317, WOX11, AT2G12461, AT1G53039, AT1G61730, AT1G60590, AT1G10705, DER1, AT2G17340, RPL15, AT1G33200, CYCA1;1, PIP,
AT1G54610, AT5G38440, AT1G21990, AT1G70970, POD1, BGAL15, AT1G42460, AT3G52830, RL6, AT5G05025, AT5G04710, ABCG16, AT2G30460, RBP1, AT5G03180, AT2G47560, TGA10, FUT12, AT1G61670, AT1G77290, AT2G34820, MIR160c, AT4G12490, AT5G57130, AT2G03140,
AT3G30281, AHL20, AT5G03837, RMA1, AT4G20830, AT1G67025, AT1G31130, QWRF2, AT5G49900, AT1G25472, NADK3, AT2G16810, AT2G44140, AT3G09580, FBA5, AT3G22540, AT1G53050, JKD, NIP5;1, AT5G05830, GAD4, AT3G27240, AT1G30757, MIR867, AT2G29780,
AT3G55790, AT2G30660, AT1G70885, APE2, STH, VSR3, AT3G28780, AT5G46595, AT5G32162, AT1G19810, AT3G05155, AT2G18980, LEC2, AT3G43830, P5CR, AT4G29610, AT1G19390, AT4G04077, AT5G18840, VPS41, AT3G14340, AT2G20100, AT1G35330, DWA1, SOBER1,
AT5G24890, AT3G03770, AT2G01080, AT3G59500, AT1G37037, AT2G30810, AT3G25795, AT1G47330, AT1G11608, HDA2, MYB93, AT1G30016, AT4G24975, AT4G15750, AT3G27965, AT2G03310, AT5G35695, AT3G62380, AT1G06510, AT2G25605, SCRL10, AT2G43255, RPSAb, AT5G01335, PP2A-3,
BUB3.2, AT1G62230, AGD13, AT2G40520, AT1G34240, SGT1A, AT1G77095, NRPA1, AT2G33970, GATL7, AT2G45040, AT1G60890, TIL2, AT3G47330, AT1G66060, AT5G60930, NdhU, AT1G18871, AT5G39870, PRK3, AT5G22530, AT2G40270, AT2G42080, RHS19, AT5G36240,
AT5G44220, FMO GS-OX2, AT1G31840, BNQ2, AT5G41614, AT2G15560, AT5G24260, AT3G47890, AT3G29620, AT1G72340, FLA7, AT3G51350, DCL3, PTM, AT2G30820, AT1G69325, ZAP1, NAC105, ALDH6B2, AT2G07740, DPB, DOF4.5, AT4G06522, AT3G10750, AT1G77230,
ARASP, AT4G16080, PDIL5-3, AT3G30570, AT2G11851, AMT1;4, AT2G06912, AT1G12938, UMAMIT47, ABCG34, AT3G60150, AT5G26020, TUA2, AT3G57110, AT4G14251, AT1G60150, AT1G61740, AT5G44990, AT5G29026, AT3G29140, AT1G21530, LPAT2, AT4G17270, CYP86C1, AT3G08930,
NCED3, COBL8, AT5G17000, AT3G50808, AT4G08670, AT4G21605, AT4G02655, AT4G36790, AT3G16712, AT4G18520, AT5G23890, AT5G41120, AT3G29660, AT1G28390, GRP16, CUE1, GATA9, AT1G04555, AT2G40008, PCN, TBL12, MET1, AT3G47850, CDKE;1, AT5G09710,
AT4G37432, AT5G22490, AT4G14230, AT2G01460, AT1G23160, AT5G07640, AT5G56365, AT2G21310, GAMT2, AT4G28410, RGTA1, AT1G58010, EXO70H1, TOPP4, AT5G46500, HEI10, WDR55, A/N-InvC, AT5G44574, TLL1, AT3G15180, ATG8B, AT1G78250, AT1G73810, AT3G30393,
AT3G42475, ACT1, AT5G12450, MEE25, AT5G28060, AT4G19800, AT2G44850, EMB1895, AT2G34655, PTAC7, AT1G32700, AT3G23090, AT4G28010, AT4G31110, KAN3, ARAD2, AT1G42110, AT2G21920, AT3G43573, AT1G33970, AT2G24255, AT2G04047, AT5G47445, ALPHA-SNAP2, CLE5,
AT5G42860, AT5G05880, AT1G73620, ULP1D, AT5G64250, AT1G55260, HLS1, AT4G29650, VSR1, PGR3, PCS2, AT4G08540, AT1G22750, AT3G50020, MYB33, AT1G61900, AT5G11850, AT4G27090, RPN5B, AT5G11570, EXPA4, AT5G48320, AT4G32630, AT2G23390, AT5G47690,
AT2G23142, AT2G47880, RHS12, CER10, AT2G17442, AT3G32200, AT2G27770, AT1G08035, LBD26, AT2G25025, AT2G34300, TPX1, AT1G36190, SMT3, IPT5, AT1G53630, AT4G37175, CHR5, AT3G11990, AT5G35798, EXPA24, AT1G44890, AT5G66390, AT5G59385, ROXY1,
AT3G25815, IAA15, CSLB03, CDKD1;3, RARE1, ELF4, MAKR5, WRKY8, AT4G22235, AT4G31240, AT5G36300, UNE14, DAR2, AT3G56610, AT5G07790, AT4G36988, AT5G60805, AT3G44610, AT2G22100, AT1G56480, VAB3, AT1G67590, AT5G15050, AT4G27930, AT2G04865,
MTSSB, AT4G02830, AT4G39795, AT5G37560, CYP706A4, AT5G35800, AT3G30737, AT3G45093, TCP4, AT1G21010, AT-HF, TRFL8, AT2G40630, AT5G46580, AT3G29420, AT5G22090, AT2G33410, MIR169k, AT4G12360, AT5G31758, AT3G43880, RBL, AT5G47530, PCR1, INT2,
AT5G19050, AT1G65210, AT2G11850, AT1G71430, MAPKKK19, CYP76C2, AT1G41825, AT2G36854, AT4G04790, AT5G36125, ABCI18, HMA4, AT5G40970, AT2G22370, AT1G76140, J11, AT5G10950, AT1G11670, AT2G41410, BON3, AT4G38930, AT1G61840, PP2-A14, AT3G18060, AT2G30720,
GAPB, AT3G30335, TSK, AT1G32585, AT3G63006, FER1, AT1G24068, AT5G10540, AT3G30867, CDL1, AT5G16550, AT5G18970, AUR3, PBRP, AT2G41330, AT5G65650, RH36, AT1G32860, RALFL20, AT4G21970, CCT1, AT2G16586, AT3G55540, IRX14-L, LETM1,
SPX3, AT2G39865, AT3G52660, AT3G62510, AT2G25120, LCR12, AT5G52660, CAS1, WRKY30, MEF7, AT2G07880, AT3G13310, GGPS4, MYB305, AT2G47440, AT5G58790, AT4G24350, scpl44, AT3G43583, AT5G55875, LSU3, GH9C2, MIA40, AT5G54320, RAB1A,
AT3G45920, AT4G30230, AT5G63952, AT3G58590, AT1G36925, AT5G25045, AT5G09630, AT1G63880, UMAMIT1, NAC067, DDB1A, G3Pp1, GRH1, TBL23, EXP26, WOX10, AT3G04855, AT3G42450, AT3G28915, CPK27, AT5G23480, AT4G07806, FOLK, AT1G14580, KAI2,
CDPMEK, AT4G05090, AT4G18970, AT5G48605, CYP705A2, BGAL12, MEE9, CIPK7, ARGAH1, AT1G14340, AT5G48730, AT1G64820, AT2G22720, AT5G58830, AT5G14550, AT1G15590, AGL19, AT5G11680, AT5G16040, AT5G52450, TRM4, ORP3C, APK1A, AT-P4H-1, SCPL34,
DCL1, AT5G66530, AT2G41705, AT1G47606, BLH7, AT5G47920, RCD1, AT1G80000, AGC1.7, PHL1, AT4G13270, GSL03, HWI1, AT1G12570, AT4G15770, AT2G30190, AT4G01290, AT5G35560, AT1G48100, arpc2b, ANK, AT4G07336, AT2G09880, MES17, AT3G24460,
AT2G24280, DOF2, AT1G03700, AT4G13620, TPPH, AT5G56040, AT5G66290, AT3G52920, MMZ3, CRK, AT1G32190, AT4G19770, SPL15, AT2G19780, AT5G44286, PHT1;6, SUS5, PEN3, AT5G39640, PUB4, BBX18, DSI-1VOC, AT1G66855, SIP3, AT2G23230,
AT5G14790, AT4G10860, AT2G14160, AT4G09440, AT5G02910, AT1G74010, CRTISO, CIPK1, AT1G29010, PAP7, AT5G46710, AT1G70150, PAO2, JAZ7, MUG1, TOPP2, AT1G47460, AT3G46190, AT1G06880, AT3G53010, XLG3, AT5G62580, AT4G26660, AT3G21970, AT1G22120,
AT2G39782, GSL09, BAS1, AT2G43370, AT4G06636, AT4G01883, AT3G15548, SEC8, AT5G19340, CRF10, MIR156a, HA5, WIP4, AT1G21327, AT5G19250, 3BETAHSD/D1, AT1G35350, AT1G71700, AT5G43040, PAB5, AT5G42092, CLE14, KING1, AT2G14700, PRP39-2,
AT4G10080, BBX8, AT5G44705, AT3G10310, ATPMEPCRD, MTO2, AT5G49334, AT3G45460, AT5G09490, AT4G03480, AT5G40460, AT5G18990, WOX5, AT1G18265, AT5G37145, TCX2, AT1G13609, MYB31, AT1G66290, AT1G34660, AT2G07540, AT2G18540, AT3G60910, AT1G20410, MIR159a,
AT5G24450, AT2G14290, SHN2, AT2G24340, AT5G56570, AT2G18480, BAG2, AT1G21660, AT4G29103, AT1G58110, AT5G50780, AT3G49980, AT3G52740, AT5G61830, AT1G27240, RSH3, AT1G50620, AT5G18755, TMO6, AT2G48060, AT1G06790, AT2G07360, CKI1, AT5G58990, AT4G13215,
AT3G11800, SEC14, TTL3, AT1G71280, MYB72, PPR40, AT2G43160, AT3G57310, AT2G22930, AT4G35270, AT5G37620, AT2G07070, AT2G43141, PLA2-ALPHA, XIF, AT1G51200, AT2G02880, AT1G34044, AT4G15660, AT5G37380, ACX4, AT4G03170, AT1G42580, AT4G06568, AT2G03937,
AT4G15975, AT3G28020, PSRP2, AT1G13410, PDLP1, XT1, DIS2, AT4G19740, CYP76C3, ATG2, PEX14, AT1G32890, CEF, WAT1, AT1G69800, AT4G03600, FUT11, AT4G11750, UGD1, AT1G42595, AT2G34030, AT4G10500, AT2G37650, AT5G61610, AT2G25450,
AT5G10320, AT3G49000, AT1G66300, STI, pBRP2, AT2G24530, ECIP1, AT3G12340, AT5G57720, AT5G38270, PRA1.H, AT1G18360, AT1G68360, AT3G13610, AT1G36730, AT1G55450, AT2G18721, CYP705A32, AT2G27900, AT4G16146, AT1G10800, AT1G29850, AT3G19870, AT2G07700, AT1G53600,
AT1G65541, AT3G02930, AT5G53940, LAC6, AT5G50423, AT1G48540, AT2G32000, JRG21, HCF107, AT3G27390, AT5G61390, AT5G28860, AT1G24250, AT2G34280, ATB' ALPHA, BRCC36A, AT1G22610, AT3G28540, AT5G62360, AT5G28130, BSL3, AT4G26810, CRK1, AT4G10810, AT3G61700,
ATDOF4.2, AT3G55550, AT3G46420, AT1G33300, AT1G35250, AT5G38895, AT1G80890, AT2G33350, TPR9, AT4G01030, TPPE, AT3G44710, AT2G01300, AT1G47880, AT1G31935, AT2G15500, AT5G41290, AT3G42460, GSTU25, VPS24.1, AT3G30845, AT1G19560, GRF7, TRB1, AT5G64030,
BGLU34, AT3G05770, AT1G07700, MIR169e, AT1G36495, AT2G15710, GulLO2, AT5G38705, AT2G03460, AT2G40360, ER, AT3G47342, PI-4KBETA1, AT3G07530, PRE5, GGT2, PRD1, AtRZ-1c, AT1G05330, SEP4, AT1G47520, AT4G00280, UDG4, MYB34, ACS7,
AT5G06490, AT4G08170, AT2G46050, AT3G42900, WIP3, EDA21, AT3G06778, AT3G29220, MES12, RTFL18, HAM3, AT1G21738, AT3G04445, AT4G17690, AT3G58540, AT3G22430, AT4G24175, AT3G27809, TPPB, AT5G66710, MYB78, AT3G08630, AT5G26280, AT1G26590, AT2G42640,
AT4G14620, AT1G42393, GLP4, XTH10, MIR160a, AT5G45715, AT1G28350, AT5G62420, AT4G20220, UBC28, AT4G26965, CYP5, AT2G42520, AT2G23067, AT3G09510, AT4G16008, LCR76, DRP3B, AT3G52240, AT5G21910, AT5G45605, RDR2, CK1, AT3G07250, DRIP2,
AT5G25585, MIRO3, AT4G14780, AT2G40745, AT1G12030, AT1G51805, AT1G79620, AT3G62900, AT5G56975, AT1G58025, AT5G11960, AT5G18510, AT1G68040, AT3G44096, AT2G28400, AT1G64420, TBL26, MAC3B, AT3G13672, AT4G34560, AT2G19870, AT1G07750, LCR37, AT2G25550, ERF12,
AT5G25820, AT5G44005, AT1G53640, AT1G75550, AT3G49910, AT5G51390, TOC75-IV, AT5G06020, RK1, AT5G53410, AT5G23160, NOGC1, FLP, LCV2, AT3G04540, POLD4, AT1G03890, RHA3A, AT2G32415, RPAC43, AT3G17110, AT3G25280, AT4G39050, AT1G13755, AT4G03680,
AT2G44578, AT5G32975, AT2G44500, AT2G32430, RAP2.12, AT1G61160, AT3G15900, AT3G27900, AT4G08910, AT1G16740, WIN1, AT2G24330, AT4G34170, AT4G13790, AT5G61990, AT4G33400, AT5G41550, DRNL, UGT80B1, WRKY47, AT5G12085, AT5G04460, AT3G57160, AT4G33670, AT2G15140,
CRF4, AT1G32580, AT1G21835, AT2G21110, AT4G16230, SDHAF2, AT5G03100, NIP7;1, AT1G49100, AT4G08995, ACD6, AT3G13000, AT1G33340, CSD2, AT2G02700, AT2G43990, AT3G18410, AT3G43930, AT1G74830, SUC2, AT2G46308, MES1, CYP702A4P, AT3G30712, AT2G20420,
AT3G46616, AT5G26670, AT2G28200, AT1G62050, ETL1, BSK2, AT2G24600, LBD39, ALY2, AT3G23540, AT1G68970, AT2G12340, WNK7, AT3G28700, AT3G06070, AT3G44050, bZIP44, UGT71C4, AT5G66675, AT5G55530, AT5G60140, AT1G30795, AT3G60370, AT1G18050, ALDH12A1,
AT4G13572, AT3G28660, PDV1, CYP96A14P, AT5G13210, GR1, AT2G29310, ILL6, AT2G24617, AT4G34415, CYP705A16, AT1G30070, AT2G22790, AT3G46630, CRF5, AT1G47530, AT3G45260, SAMC1, AT2G36970, AT5G19110, AT4G06558, AT1G63580, AT5G09450, AT2G28090, ETG1,
CYP78A10, AT4G22110, AT5G36190, HB-7, MIR857, AT1G09800, AT4G20150, AT5G03370, AT1G36485, AT2G02590, AT1G43387, AT2G16360, SADHU4-1, BZO1, ML4, PAA2, CZF1, AT1G35340, LOG3, AT3G50320, AT1G73450, AT1G75891, CYC1BAT, AT3G44705, TPS9,
AT1G19115, PROPEP3, AT1G33760, MIOX4, AT3G59950, AT2G42760, AT2G12760, SHY2, AT1G41850, AT1G37030, AT3G26610, AT2G04730, AT1G07650, AT2G03490, ABCB1, AT4G03420, AT4G37420, AT1G76170, AT3G29767, INT4, COW1, AT5G38260, AT5G37360, AT5G42660, UGT76D1,
AT2G43610, TKPR2, AT3G28430, ABCG13, AT1G14470, NRPB5, BRH1, PSBQ-2, AT1G53233, SCRL27, ZF14, HDG8, AT2G31580, AT1G17500, AT2G19210, AT2G27660, ERF9, AT1G35770, AT2G19100, AT5G19870, AT1G28100, AT1G26911, GATA29, AT1G02391, AT2G05025,
AGL77, AT1G47930, AT1G58390, AT5G47050, PRPS20, AT4G23670, AT3G24240, AT1G20100, AT2G45100, AT5G58810, AT3G02670, LCR8, AT5G09445, ALDH2B7, AT2G20605, AT1G62370, AT5G55508, CNGC18, AT1G77093, AT2G23970, AT5G16567, RING, AT2G02830, AT5G26233, AT4G08760,
YUC1, AT2G46120, AT4G35410, KT2/3, ORP2B, AT5G03890, HCF106, AT1G52460, AT5G37910, STP6, AT1G07040, AT3G51150, NRAMP3, SPI, AT2G29340, BEE2, AT2G41930, AT5G01030, AT3G10200, CRF2, AT3G54910, AT2G28660, AT5G14105, AT2G03100, AT2G03970,
COPT2, AT3G28600, AT2G20920, GRP9, AT1G31910, AT1G35480, CRK12, AUF1, PSKR1, EIF4B2, AT1G36720, AT3G42474, AT4G15545, AT1G11770, ARC5, AT5G36270, ARR4, AT4G16745, SRT1, MPK9, AT5G24190, AT4G15061, AT4G02930, AT4G31690, AT1G47320,
UNE16, RIK, AT3G12430, AT5G22930, AT1G80745, CW7, BGLU44, MYB25, AT5G44582, AT4G33145, AT4G16165, AT5G41755, TBL20, CHIA, ROC4, ATG18G, ARL1, MIR836, FBA7, AT5G37351, AT2G42360, AT5G46170, FUM2, AT3G14830, COR413-PM1,
AT2G34670, AT5G28886, AT1G05270, VAMP728, AT3G29152, AT2G32050, CYP71B25, AT1G71320, AT1G62510, WAKL10, AT1G30473, AT4G03890, LCR35, AT2G42700, AT3G45200, AT4G33940, AT3G55252, SUVR2, PIN7, AT5G26360, SDG38, NIMIN1, AT4G39020, EDA34, AT1G31274,
AT3G07760, AT5G39245, SEP2, AT3G50990, AT2G06230, ARP9, CYCP4;3, AT3G31460, AT5G26270, SAE2, AT5G43755, AT2G28920, AT5G07770, WNK2, AT3G30320, AT3G47610, AT3G27950, AT5G50990, AT2G22400, AT1G44740, scpl38, NIA1, AT4G04693, PSL4, BIM3,
PCFS4, AT5G56200, AT2G22942, IQD13, WRKY31, GDU6, ST2B, AT4G08056, AT3G14431, AT3G01060, AT1G50970, AT4G37180, BGAL11, AT4G16670, AT5G46820, AT3G44950, AT4G19110, AT4G31760, MYB59, AT5G35205, NRP2, TCP5, DREB2B, IPS1, NF-YA1,
AGP14, AT2G14110, AT5G18540, LCR86, MIR395c, WHY3, EXO70D2, AT2G25565, AT2G43860, XYP2, SRP2, AT3G61840, PLAT1, AT4G04957, CEP3, ADF10, ELF7, AT4G16970, MIR157b, MEE34, AT3G02900, AT2G33710, AT2G37470, RGP1, PES2,
AT1G19740, AT2G01250, AT2G39240, AT4G01340, ZIP8, AT3G10035, AT5G61290, AT1G08160, ACA11, NPGR2, LAC14, SYD, AT4G04990, AT3G06145, AT4G37250, ARAD1, AT1G71910, AT5G27845, PE11, AT3G48490, AT2G06562, GBF4, AT2G24350, AT4G19500, AT5G63190,
AT2G15420, CGLD27, SADHU1-3, BON2, AT5G27095, AFP2, AT2G11800, AT3G17100, AT4G01130, AT3G63020, FAR1, AT2G29930, AT3G42206, PBG1, RLP29, AT1G73480, PIF3, AT1G61065, AT3G59650, XPB2, LAC10, AT5G06800, AT4G12050, NAI2, AT3G13280,
AT1G43995, AT1G77100, NET2B, AT1G48830, KDR, ASP3, AT2G19260, AT1G70650, AT5G42410, AT3G04490, CYP705A18, ADF3, CYP724A1, RCI2B, ESP1, AT2G03960, AT4G28100, AT1G62780, AT2G05790, RPS11-BETA, AT5G41380, MVD1, AT1G63870, AT1G68260, TBL45,
LAC2, PRS3, PFK6, AT5G27730, MYB108, AT1G02540, GRP3S, PPa2, AT3G44390, SLK2, CYP96A2, AT1G67510, ATGA2OX1, AT4G22050, AT4G08750, AT4G12510, RALFL25, AT3G27968, UPS5, AT1G36310, AT1G49260, GLA1, LGT9, AT4G05270, GASA6,
NF-YC6, AT1G80120, BUB3.1, AT5G55660, PSD3, AT4G30990, AT5G38540, AT3G54802, MSRB6, AT5G67050, AT3G04950, SLT1, AT5G03000, AT2G12190, AT5G12300, RBCS3B, AT1G76405, AT4G25400, AT5G52970, LOG4, AT1G76980, TAP38, RPS2, AT5G27882, HDG11,
SWI2, AT1G23570, AT1G30080, AT1G76800, AT5G25590, AT2G24395, AT5G11460, AT5G23110, AT4G08640, AT3G28153, AT3G20380, ATC, AT4G29590, PDE331, AT1G12180, AT5G58787, AT5G11600, HSL1, NRAMP6, PIL1, AT2G41830, YLMG1-2, SK32, PUP19, AT1G63810,
AT1G54460, AT1G65920, AT5G16460, AT5G46660, DOF4.4, AT1G46624, AT4G12065, AT3G23470, AT3G21450, AT3G32305, AT1G58170, AT4G30090, AT5G51580, LCR33, AT3G53065, NAC099, AT2G07230, AT4G15680, AT1G70770, CEL3, CYP71B26, AT5G12970, AT2G17760, AT5G28928, AT2G27240,
AT3G62190, AT1G10417, BZIP53, MYB64, AT3G60520, AT4G19940, AT3G47590, SON1, AT4G07825, AT1G76620, AT3G54460, AT5G19015, CHL, AT1G45010, AT3G31406, AT2G04650, VEL2, PME38, AT3G01516, FMO GS-OX1, NIP2;1, RPA, ERS2, AT5G64420, AT2G37585,
AT5G33250, AT5G22044, SKOR, AT4G23030, Hrd1B, AT1G35545, AT2G37600, MLO12, AT1G26208, AT5G16900, AT5G41640, AT3G53590, AT5G43390, AT3G18300, AT4G13680, AT3G48460, MIR420, RKD3, AT2G38370, AT5G04347, AT3G27680, AT5G40275, AT4G18660, AT2G12400, AT2G46360,
AT2G36090, PRR3, UBP17, AT1G03022, AT2G05820, AT4G10910, AT5G11640, TPR7, AT4G16630, AT2G05360, RPL3B, AT2G32160, BGAL4, MUR3, GNL1, AT5G57770, AGL28, GPAT5, APT2, MYB4R1, AT3G20650, AT1G12000, AT-HSFB2B, ICME-LIKE2, ARFA1D,
YSL7, RANGAP2, AT4G18080, AT2G05294, LOX6, AT3G50050, AGL90, AT1G72010, AT3G62650, AT1G42699, AT5G36903, AT1G36580, AT1G50040, CNGC8, AT4G39600, AT2G42835, GALS3, MYB74, AT1G11950, AT1G59740, AT1G19830, RGP5, AT1G33270, AT1G78450, UBC6
